Organism: Homo sapiens
Source: Enrichr library DisGeNET
Set type: genes associated with a disease
Resource: https://www.disgenet.org

Genes (10):
AKT1, AKT2, CDKN1C, H19, H19-ICR, IGF2, KCNQ1, KCNQ1OT1, NSD1, PIK3CA

Gene list: Asymmetric overgrowth
